Organism: Mus musculus
Source: miEAA, miRTarBase mature

microRNAs (2):
- mmu-miR-669f-3p
- mmu-miR-692

microRNA set: Rad23a
